Organism: Homo sapiens
Source: Enrichr library Rare Diseases GeneRIF Gene Lists
Set type: genes associated with a disease
Resource: https://www.ncbi.nlm.nih.gov/gene/about-generif

Genes (35):
ABCD1, AMPH, APOE, ATL1, C5, CCL5, CCR5, CDKN2A, CRYAA, CXCL12, ERBB2, ERBB3, FUS, GARS1, GJC2, IGF1, MAG, MAPK14, MAPT, MFN2, MPO, NMNAT1, NMNAT2, PFN1, PLEKHB1,
PRNP, SARM1, SNCA, SOD1, SPAST, TGFB1, TGFB2, TLR2, TTR, TUBA1A

Gene list: Wallerian degeneration
